Disease: Compression of optic nerve
Species: Homo sapiens
Database: DisGeNET, all sources
UMLS: C0271344
Class: Disease or Syndrome

Score 0.1 to 0.3 (7):
CA2, CLCN7, TGFB1, TNFSF11, TNFRSF11A, TCIRG1, SNX10

Score below 0.1, mostly text-mined (1):
NALF2
